FAM69A
Homo sapiens, Enrichr library BioPlex 2017

Set type: proteins that physically interact with the named protein or belong to its complex
Resource: http://bioplex.hms.harvard.edu/

Genes (23):
A4GNT ASIC4 B3GNT1 CD1B CD1E CD79B CHRNA3 CLEC2D GGT7 GLMP GRIA3 HTR3A HTR3C IL17RC LYPD4 MPPE1 NCEH1 PLTP PNLDC1 ST8SIA4 TMED6 TMPRSS11B ZACN
